Set: hsa-miR-218
Species: Homo sapiens
Database: Harmonizome dataset TargetScan Predicted Nonconserved microRNA Targets
Link: http://www.targetscan.org/cgi-bin/targetscan/vert_70/targetscan.cgi?mirg=hsa-miR-218
Set type: microRNA
Association: target gene-microRNA associations predicted using nonconserved miRNA seed sequences
Measurement: association by computational motif search

Genes (258):
IKBKB, MST1R, HPGD, CXADR, RIF1, ZNF705A, DCN, GNAS, COQ7, COL10A1, UBE2D1, DDX60, ALAS2, AFMID, MYF5, C4BPA, PKHD1, CARINH, FAM162B, CCN1, ARAP2, DLG3, LINC01600, RAB6C, RAB6D,
SMLR1, TYROBP, KRTAP5-5, GPR183, CFAP251, MRPL19, IQCJ, NHLRC3, SUPT20H, CA13, TTLL2, CPQ, SLC6A3, H2BC12, RIGI, SLC66A1LP, UEVLD, SERP1, TEX56P, CLLU1, SYCE3, ACTR6, MOCS2, BMI1, GPR132,
COMMD3-BMI1, GORAB, PLEKHF2, SOWAHB, GASK1B, STMN1, FAM9B, PROM1, RAD1, CCNI, ZNF592, ARL13B, CLEC5A, MALT1, OLFML1, THAP6, CCDC50, ZSCAN32, SYNE1, CYP2C18, PCLO, NLRP9, ADGRE2, CALCRL, PRG4,
BCHE, KRT6A, RPP25, LRRC46, CYBRD1, CLDN23, CILK1, GNG10, DNAJC25-GNG10, POLR1F, WASL, CBLN3, VPS13A, ZSCAN23, WDR7, NODAL, ATL1, MOG, NKX3-1, KRABD5, CRHBP, CTSO, PAPPA2, LAMB3, DIP2A,
LDLRAD2, HBS1L, FCRL4, PANX1, AGK, EGFLAM, COPS3, INTS6L, ASB4, MCPH1, TNFSF8, PLEKHA7, DYNC1I2, FANCI, ELOVL2, ZNF25, BIRC5, ZSWIM2, EYA4, SMIM8, ZNF865, PYHIN1, DSC2, LOXL2, MBD3,
TRAF5, DCDC2, NET1, DHX29, MFAP3, CGGBP1, ZNF776, PCDH8, PTGR3, COG6, ZNF468, STATH, ASPH, NUDT5, PLAAT2, TRMT13, TATDN2, DDX21, TPSG1, ODR4, BTBD1, AARD, LRRC19, PDXP, MUC22,
CCNA2, CIP2A, C10orf55, ABLIM3, TGFB2, ARG1, BICD2, ZNF461, KIAA0825, EGFL6, ABCD4, UCHL1, PARP15, FCHO2, TTC19, RPUSD4, TNIP2, PPIE, MYH9, ZNF277, STX2, TMEM254, NAA16, RAX2, CNDP2,
KRT6C, FRK, TMX1, AP1S2, SP100, FBXO32, HTN3, LYVE1, WDR5B, TJP2, TSEN15, SERPINE1, NFAM1, SPON1, OLIG2, TEC, ASPA, KRT40, SHTN1, IRF8, VPS53, DNA2, PCDH15, ZNF607, GTPBP10,
SENP5, JMY, ZNF583, GADL1, LOX, FLI1, MDFIC, ABCD2, PHIP, CRYM, NRIP2, TIPE1, PTRHD1, ZNF350, NINL, CARMIL1, TRMT9B, COL6A5, PARD6B, NAA50, ZNF660, CSF1R, ITPR2, STING1, WFDC10B,
LCP1, LPP, TM4SF4, CCDC74A, MCIDAS, ZNF396, ABRA, CDX1, KCNJ2, TXNDC17, CCDC74B, TUT7, FHL5, FRAS1, ENO4, ZNF417, JADE3, EIF3H, ZNF587, BRCC3, SLC35C1, ANLN, ABCG2, GNA13, SACS,
KLHL25, SMYD1, RAB3B, SLC7A5, SEPHS1, PIGH, CYP51A1, SLC15A5
